Stem cell, Mammary gland
Mus musculus, CellMarker 2.0

Cell Ontology: CL:0000034
Papers: Functional cooperation between co-amplified genes promotes aggressive phenotypes of HER2-positive breast cancer. Cell reports 2021 (PMID 33691110) | Generation of a functional mammary gland from a single stem cell. Nature 2006 (PMID 16397499) | Localization of putative stem cells and four cell populations with different differentiation degree in mouse mammary anlagen. Histochemistry and cell biology 2006 (PMID 16456652) | Mammary gland stem cells: more puzzles than explanations. Journal of biosciences 2012 (PMID 22581339) | Upregulation of ATBF1 by progesterone-PR signaling and its functional implication in mammary epithelial cells. Biochemical and biophysical research communications 2012 (PMID 23159610) | Evidence for a multipotent mammary progenitor with pregnancy-specific activity. Breast cancer research : BCR 2013 (PMID 23947835) | CD24 and CD49f expressions of E14.5 mouse mammary anlagen cells define putative distribution of earlier embryonic mammary stem cell activities. Biochemistry and cell biology = Biochimie et biologie cellulaire 2018 (PMID 29620414)
Tissue: Mammary gland
Condition: normal

Marker genes (8):
- Cd24a (CD24a antigen): experiment (PMID 16397499, 23947835, 29620414, 33691110)
- Cd44 (CD44 antigen): experiment (PMID 23159610)
- Itga6 (integrin alpha 6): experiment (PMID 23159610, 29620414)
- Itgb1 (integrin beta 1 (fibronectin receptor beta)): reported as CD29; experiment (PMID 16397499, 23947835, 29620414, 33691110)
- Ly6a (lymphocyte antigen 6 family member A): reported as Sca-1; experiment (PMID 16456652)
- Nanog (Nanog homeobox): experiment (PMID 22581339)
- Pou5f1 (POU domain, class 5, transcription factor 1): reported as Oct4; experiment (PMID 22581339)
- Sox2 (SRY (sex determining region Y)-box 2): experiment (PMID 22581339)
